Organism: Homo sapiens
Source: Harmonizome dataset DisGeNET Gene-Disease Associations
Set type: disease
Association: gene-disease associations curated from genetic association studies
Measurement: genetic association by data aggregation from genome-wide association and other genetic association studies

Genes (129):
SH2D3C SAMHD1 IL22 SH2D3A IFNB1 GLS RNF19A NPM1 RIGI MAPK14 SLC15A3 LILRB2 IL10 MAVS IL17D SNX5 TNF IL6 EEF2 FASN POLDIP2 NCAM1 IFI16 TSPAN9 LSAMP
NUTF2 PIK3CB GOLPH3 XPR1 GZMA PRSS57 RBM45 VIM MAPK1 PIK3CG AGO3 UBE2B SARS2 OAS1 CCR2 PIK3CA HLA-A CTRL TLR3 KLRD1 HLA-C IFNAR2 GRAP2 EPRS1 AIMP2
IRF3 CD40LG STAT1 SOAT1 PIK3CD IFNG SNAP25 MYDGF ATP2C1 CD74 DHX40 ARC MIF AKR1C4 LAMP1 RTN2 CD209 EIF4A1 CALCR NR1H4 IRF1 IL21 IL27 CPE HLA-DRB1
IFNL1 ROBO3 IFNA13 PIWIL1 CD2AP LOC101929726 ISG20 KIR2DL1 CXCL8 SARS1 AHSA1 RAF1 MPG NLRP3 HLA-DQB2 OAS3 LAMC2 PIWIL4 MAPK8 IL1RN CTLA4 SPHK2 G3BP2 NDST1 BST2
HLA-DQB1 PARS2 FHL1 UBE2L3 IFNA1 CRK RSAD2 CSF2 LAMP3 ENOPH1 TM9SF2 IRF7 SLAMF6 FBXW7 EIF4A2 TNFRSF9 PLAAT4 GZMB OAS2 MXRA8 SMUG1 G3BP1 SIGLEC9 PTOV1 POLR3K
CCL2 GNAO1 PADI4 BCAR3

Gene set: Chikungunya Fever
Link: https://www.disgenet.org/browser/0/1/0/C0008055
